microRNA set: regulation of lipid kinase activity
Species: Homo sapiens
Database: miEAA, miRPathDB GO Biological process mature

microRNAs (18):
- hsa-miR-126-3p
- hsa-miR-34a-5p
- hsa-miR-663a
- hsa-miR-424-5p
- hsa-miR-6838-5p
- hsa-miR-628-5p
- hsa-miR-21-5p
- hsa-miR-214-3p
- hsa-miR-23b-3p
- hsa-miR-155-5p
- hsa-miR-135a-5p
- hsa-miR-199a-3p
- hsa-miR-152-3p
- hsa-miR-15b-5p
- hsa-miR-29b-3p
- hsa-miR-497-5p
- hsa-miR-543
- hsa-miR-221-3p
